# preribosome binding

Organism: Rattus norvegicus
Source: Gene Ontology annotations
Aspect: molecular function
Evidence codes: IBA biological aspect of ancestor; IEA electronic annotation; ISO sequence orthology; ISS sequence or structural similarity

Binding to a preribosome.

Genes annotated directly (9):
- Zfp622l1 (zinc finger protein 622 like 1): enables, IBA
- Zfp622 (zinc finger protein 622): enables, ISS; IBA; ISO
- Tma16 (translation machinery associated 16 homolog): enables, ISO
- Cinp (cyclin-dependent kinase 2-interacting protein): enables, IEA; ISO
- Nvl (nuclear VCP-like): enables, ISO
- Afg2b (AAA ATPase AFG2B): enables, ISS; IEA; ISO
- Gtpbp4 (GTP binding protein 4): enables, ISS; ISO
- Zfp593 (zinc finger protein 593): enables, ISO
- Afg2a (AAA ATPase AFG2A): enables, IEA; ISO

Identifier: GO:1990275
Parent terms: is a ribonucleoprotein complex binding
